Organism: Saccharomyces cerevisiae S288C
Source: Gene Ontology annotations
Aspect: cellular component
Evidence codes: IDA direct assay

Genes annotated directly (2):
- DPH1: part of, IDA PMID:31463593
- DPH2: part of, IDA PMID:31463593

GO term: 2-(3-amino-3-carboxypropyl)histidine synthase complex
A protein complex capable of catalysing the transfer of the 3-amino-3-carboxypropyl group from S-adenosyl-L-methionine (SAM) to the histidine residue of translation elongation factor 2 (EF2), which is the first step in the biosynthesis of diphthamide. The complex is a Dph2 homodimer in archaea and a Dph1-Dph2 heterodimer in eukaryotes.
Identifier: GO:0120513
Synonyms: Dph1-Dph2 complex
Parent terms: is a transferase complex
